Set: regulation of beta-amyloid formation
Species: Homo sapiens
Database: Harmonizome dataset GO Biological Process Annotations 2015
Description: Any process that modulates the frequency, rate or extent of beta-amyloid formation. (Gene Ontology, GO_1902003)
Link: http://amigo.geneontology.org/amigo/term/GO:1902003
Set type: biological process

Genes (10):
- ABCA7 (ATP binding cassette subfamily A member 7)
- APOE (apolipoprotein E)
- CLU (clusterin)
- GSAP (gamma-secretase activating protein)
- HAP1 (huntingtin associated protein 1)
- LRRTM3 (leucine rich repeat transmembrane neuronal 3)
- OLFM1 (olfactomedin 1)
- PICALM (phosphatidylinositol binding clathrin assembly protein)
- SORL1 (sortilin related receptor 1)
- TMED10 (transmembrane p24 trafficking protein 10)
